Phosphodiesterase 5 (PDE5)
Therapeutic Target Database, clinical trial target

Synonyms: Phosphosdiesterase-5; PDE5; PDE-V; PDE-5
Class: Phosphoric diester hydrolase

Drugs by highest clinical status
Phase 3: AR1001; AR1001
